Gene list: Capitate-Hamate Fusion
Species: Homo sapiens
Database: Harmonizome dataset DisGeNET Gene-Phenotype Associations
Link: https://www.disgenet.org/browser/0/1/0/C1857002
Set type: phenotype
Association: gene-phenotype associations curated from genetic association studies
Measurement: genetic association by data aggregation from genome-wide association and other genetic association studies

Genes (8):
- ATP7A (ATPase copper transporting alpha)
- DYNC2LI1 (dynein cytoplasmic 2 light intermediate chain 1)
- EVC (EvC ciliary complex subunit 1)
- EVC2 (EvC ciliary complex subunit 2)
- FGFR3 (fibroblast growth factor receptor 3)
- FLNA (filamin A)
- FLNB (filamin B)
- GLI1 (GLI family zinc finger 1)
